Organism: Sus scrofa
Source: Gene Ontology annotations
Aspect: biological process
Evidence codes: IEA electronic annotation

Genes annotated directly (3):
- PTPN11 (protein tyrosine phosphatase non-receptor type 11): involved in, IEA
- PTPN6 (protein tyrosine phosphatase non-receptor type 6): involved in, IEA
- SRC (SRC proto-oncogene, non-receptor tyrosine kinase): involved in, IEA

GO term: negative regulation of neutrophil activation
Any process that stops, prevents or reduces the frequency, rate or extent of neutrophil activation.
Identifier: GO:1902564
Synonyms: down regulation of neutrophil activation; down-regulation of neutrophil activation; downregulation of neutrophil activation
Parent terms: is a negative regulation of leukocyte activation; is a regulation of neutrophil activation
Regulates: negatively regulates neutrophil activation
